congenital dyserythropoietic anemia type IVb
Mus musculus, Alliance of Genome Resources disease annotations

A congenital dyserythropoietic anemia characterized by neonatal jaundice, hyperbilirubinemia, and severe congenital hemolytic anemia requiring transfusionn and that has material basis in homozygous or compound heterozygous mutation in the KLF1 gene on chromosome 19p13.13.

Identifier: DOID:0051002
Synonyms: CDAN4B; CDA, type IVb
Parent terms: is a congenital dyserythropoietic anemia
Evidence codes: IEA electronic annotation

Associated genes (1):
- Klf1 (Kruppel-like transcription factor 1 (erythroid)): implicated via orthology, IEA based on KLF1 (Hsa)
